Organism: Mus musculus
Source: miEAA, miRWalk GO mature

microRNAs (3):
mmu-miR-758-3p, mmu-miR-181a-5p, mmu-miR-324-3p

microRNA set: GO0003056 regulation of vascular smooth muscle contraction
